# 5'-(N(7)-methylguanosine 5'-triphospho)-[mRNA] hydrolase activity

Organism: Candida dubliniensis CD36
Source: Gene Ontology annotations
Aspect: molecular function
Evidence codes: IEA electronic annotation

Catalysis of the reaction: a 5'-end (N7-methyl 5'-triphosphoguanosine)-ribonucleoside in mRNA + H2O = a 5'-end phospho-ribonucleoside in mRNA + N7-methyl-GDP + H+.

Genes annotated directly (1):
- DCP2 (decapping enzyme complex catalytic subunit): enables, IEA

Identifier: GO:0140933
Synonyms: m(7)GpppN-mRNA hydrolase activity
Parent terms: is a pyrophosphatase activity
